Organism: Homo sapiens
Source: DisGeNET, curated associations
Class: Disease or Syndrome

Associated genes (7):
- SLC26A4 (solute carrier family 26 member 4): score 0.70; CTD, GENOMICS_ENGLAND; 4 papers
- TPO (thyroid peroxidase): score 0.70; CTD, GENOMICS_ENGLAND; 4 papers
- TG (thyroglobulin): score 0.50; CTD; 2 papers
- DUOX2 (dual oxidase 2): score 0.47; GENOMICS_ENGLAND; 1 papers
- SLC5A5 (solute carrier family 5 member 5): score 0.46; GENOMICS_ENGLAND; 1 papers
- IYD (iodotyrosine deiodinase): score 0.42; GENOMICS_ENGLAND; 1 papers
- CLCN5 (Cl-/H+ antiporter 5): score 0.30; CTD; 1 papers

Disease: Goiter
UMLS: C0018021
